Organism: Rattus norvegicus
Source: Rat Genome Database disease ontology annotations
Evidence codes: ISO sequence orthology

Genes annotated directly (1):
- Ifnb1 (interferon beta 1): ISO from CTD PMID:12170190

Disease: anus benign neoplasm
Tumors or cancer of the ANAL CANAL.
Identifier: DOID:4551
Synonyms: anal neoplasm; anal neoplasms; anal tumors; anus neoplasms; neoplasm of anus
Parent terms: is a rectal benign neoplasm; is a anus disease
